GO0047497 mitochondrion transport along microtubule
Homo sapiens, miEAA, miRWalk GO mature

microRNAs (26):
hsa-let-7c-5p, hsa-miR-124-3p, hsa-miR-132-3p, hsa-miR-149-5p, hsa-miR-15a-5p, hsa-miR-16-5p, hsa-miR-193b-3p, hsa-miR-222-3p, hsa-miR-24-3p, hsa-miR-26b-5p, hsa-miR-27b-3p, hsa-miR-296-3p, hsa-miR-30c-5p, hsa-miR-30d-5p, hsa-miR-335-5p, hsa-miR-339-5p, hsa-miR-340-5p, hsa-miR-34a-5p, hsa-miR-34c-5p, hsa-miR-455-3p, hsa-miR-505-3p, hsa-miR-7-5p, hsa-miR-760, hsa-miR-877-3p, hsa-miR-9-5p,
hsa-miR-92a-3p
